Organism: Homo sapiens
Source: Harmonizome dataset CCLE Cell Line Gene CNV Profiles
Set type: cell line
Association: gene-cell line associations by copy number variation of gene across cell lines
Measurement: copy number variation by microarray

High copy number (6):
SIPA1L1, TAF4, XKR6, MIR511, MRC1, VIRMA

Low copy number (182):
IDS, MEN1, GAB3, PATJ, RTN1, MIR4282, KCNQ5-AS1, CHSY1, AFF3, MIR30A, MIR30C2, OGFRL1, FAM135A, SDHAF4, LMBRD1, LINC00472, COL9A1, SLC25A51P1, SMAP1, HIKESHI, EED, CCDC81, MIR548AL, CCDC89, FZD4,
OR7E2P, NAALAD2, CHORDC1, PICALM, PRSS23, GRM5-AS1, TRIM77, CREBZF, TMEM126A, TMEM126B, LOC100506368, CTSC, SLC36A4, TRIM64, MIR4490, FOLH1B, VSTM5, MED17, HEPHL1, IZUMO1R, TMEM135, B3GAT2, MTNR1B, PIWIL4, SYTL2,
SNORA18, SCARNA9, SNORD5, SNORD6, SNORA40, TAF1D, SNORA25, MIR1304, SNORA8, SNORA1, SNORA32, CEP57, FAM76B, CCDC82, JRKL, MIR1260B, PANX1, ANKRD49, MRE11, GPR83, KDM4D, CWC15, SRSF8, KDM4E, COL19A1,
RAB38, BKGD, C11orf97, CEP295, TRIM49C, AMOTL1, TYR, UBTFL1, DEUP1, FAT3, NOX4, JRKL-AS1, FUT4, SESN3, CCDC83, MTMR2, ZNF185, ENDOD1, SMCO4, LIMCH1, CEP126, ANGPTL5, CFAP300, TMEM123, MSANTD4,
ARHGAP42, MMP8, MMP10, MMP1, MMP20, MIR3920, MMP27, WTAPP1, MMP3, BIRC2, BIRC3, AASDHPPT, LOC643923, ALKBH8, CASP12, CASP4, SLC35F2, LOC100132078, C11orf87, SLN, CARD16, MMP12, DDI1, KBTBD3, ACAT1,
ELMOD1, MMP13, DCUN1D5, CARD17P, CARD18, POGLUT3, MIR4491, MMP7, COLCA1, POU2AF3, POU2AF2, FDX1, CASP1, RDX, ARHGAP20, HOATZ, LAYN, MIR34B, MIR34C, CUL5, ATM, POU2AF1, NPAT, YAP1, DDX10,
CASP5, ZC3H12C, MIR4693, LOC643733, KCNQ5, C11orf65, PIH1D2, TEX12, NKAPD1, IL18, GRIA4, MAML2, CRYAB, FDXACB1, DLAT, C11orf52, DIXDC1, HSPB2, HSPB2-C11orf52, BTG4, EXPH5, RAB39A, ALG9, PPP2R1B, SDHD,
TIMM8B, PLET1, BCO2, PTS, CFAP68, LINC00900, SIK2

Gene set: SLR21
cell line derived from kidney (Cancer Cell Line Encyclopedia)
